asphyxiating thoracic dystrophy
Caenorhabditis elegans, Alliance of Genome Resources disease annotations

A bone development disease characterized by skeletal abnormalities and resulting in difficulty in breathing caused by mutations that result in ciliopathy.

Identifier: DOID:0050592
Synonyms: asphyxiating thoracic dystrophy (ATD); Jeune's syndrome; Jeune syndrome; Jeune thoracic dysplasia; Jeune thoracic dystrophy; short rib-polydactyly syndrome
Parent terms: is a polydactyly; is a syndrome; is a osteochondrodysplasia; is a Multiple Abnormalities
Child terms with annotated genes: short-rib thoracic dysplasia 19 with or without polydactyly (1); asphyxiating thoracic dystrophy 1 (1); asphyxiating thoracic dystrophy 2 (1); asphyxiating thoracic dystrophy 3 (2); asphyxiating thoracic dystrophy 4 (1); asphyxiating thoracic dystrophy 5 (1); short-rib thoracic dysplasia 7 with or without polydactyly (1); short-rib thoracic dysplasia 10 with or without polydactyly (1); short-rib thoracic dysplasia 8 with or without polydactyly (1); short-rib thoracic dysplasia 9 with or without polydactyly (1)
Evidence codes: IEA electronic annotation

Associated genes (6):
- osm-6 (Intraflagellar transport protein 52 C-terminal domain-containing protein): implicated via orthology, IEA based on IFT52 (Hsa)
- che-2 (WD_REPEATS_REGION domain-containing protein): implicated via orthology, IEA based on ift80 (Dre)
- che-3 (Cytoplasmic dynein 2 heavy chain 1): implicated via orthology, IEA based on DYNC2H1 (Hsa)
- xbx-1 (Cytoplasmic dynein 2 light intermediate chain 1): implicated via orthology, IEA based on DYNC2LI1 (Hsa)
- dylt-2 (Tctex1 domain-containing protein 2): implicated via orthology, IEA based on DYNLT2B (Hsa)
- smrd-1 (SWI/SNF-related matrix-associated actin-dependent regulator of chromatin subfamily A containing DEAD/H box 1 homolog): implicated via orthology, IEA based on Smarcad1 (Mmu)

Further genes annotated to more specific terms (7):
- che-11 (WD_REPEATS_REGION domain-containing protein)
- dyf-2 (WD repeat-containing protein dyf-2)
- ift-139 (Tetratricopeptide repeat protein 21 homolog)
- ift-81 (Intraflagellar transport protein 81 homolog)
- ifta-1 (Anaphase-promoting complex subunit 4-like WD40 domain-containing protein)
- osm-1 (Intraflagellar transport protein osm-1)
- wdr-60 (WD Repeat protein)
